peroxisomal membrane transport
Drosophila melanogaster, Gene Ontology annotations

The directed movement of substances to, from or across the peroxisomal membrane.

Identifier: GO:0015919
Parent terms: is a peroxisomal transport
Child terms with annotated genes: long-chain fatty acid import into peroxisome (2); protein import into peroxisome matrix (9); protein import into peroxisome membrane (3)
Aspect: biological process
Evidence codes: IMP mutant phenotype

Genes annotated directly (1):
- SPoCk (Secretory Pathway Calcium atpase): involved in, IMP PMID:16609144

Further genes annotated to more specific terms (14):
- Abcd1 (ATP binding cassette subfamily D member 1)
- Abcd3 (ATP binding cassette subfamily D member 3)
- Pex1 (Peroxin 1)
- Pex10 (Peroxin 10)
- Pex12 (Peroxin 12)
- Pex13 (Peroxin 13)
- Pex14 (Peroxin 14)
- Pex16 (Peroxin 16)
- Pex19 (Peroxin 19)
- Pex2 (Peroxin 2)
- Pex3 (Peroxin 3)
- Pex5 (Peroxin 5)
- Pex6 (Peroxin 6)
- Pex7 (Peroxin 7)
